Organism: Homo sapiens
Source: Harmonizome dataset GeneRIF Biological Term Annotations
Set type: biological term
Association: gene-biological term associations from literature-supported statements describing functions of genes
Measurement: association by literature curation

Genes (49):
- PAX8 (paired box 8)
- TFAP2A (transcription factor AP-2 alpha)
- TSHR (thyroid stimulating hormone receptor)
- INHA (inhibin subunit alpha)
- LEP (leptin)
- IL6 (interleukin 6)
- LGALS3 (galectin 3)
- CGB5 (chorionic gonadotropin subunit beta 5)
- AREG (amphiregulin)
- VEGFA (vascular endothelial growth factor A)
- BIRC5 (baculoviral IAP repeat containing 5)
- CSH1 (chorionic somatomammotropin hormone 1)
- MAPK1 (mitogen-activated protein kinase 1)
- HSD11B2 (hydroxysteroid 11-beta dehydrogenase 2)
- IGF2 (insulin like growth factor 2)
- MMP9 (matrix metallopeptidase 9)
- PROKR1 (prokineticin receptor 1)
- CDH5 (cadherin 5)
- ANG (angiogenin)
- GNRHR (gonadotropin releasing hormone receptor)
- APP (amyloid beta precursor protein)
- SREBF1 (sterol regulatory element binding transcription factor 1)
- PROK1 (prokineticin 1)
- MMP2 (matrix metallopeptidase 2)
- CGA (glycoprotein hormones, alpha polypeptide)
- FSHR (follicle stimulating hormone receptor)
- IDO1 (indoleamine 2,3-dioxygenase 1)
- KISS1R (KISS1 receptor)
- CEACAM5 (CEA cell adhesion molecule 5)
- PPARG (peroxisome proliferator activated receptor gamma)
- FGF2 (fibroblast growth factor 2)
- IL1B (interleukin 1 beta)
- IGF1 (insulin like growth factor 1)
- TRO (trophinin)
- CGB3 (chorionic gonadotropin subunit beta 3)
- ANGPT2 (angiopoietin 2)
- CD55 (CD55 molecule (Cromer blood group))
- LHCGR (luteinizing hormone/choriogonadotropin receptor)
- ESR1 (estrogen receptor 1)
- MRC1 (mannose receptor C-type 1)
- CRISP3 (cysteine rich secretory protein 3)
- SPP1 (secreted phosphoprotein 1)
- GNRH1 (gonadotropin releasing hormone 1)
- PROKR2 (prokineticin receptor 2)
- AFP (alpha fetoprotein)
- CYP2R1 (cytochrome P450 family 2 subfamily R member 1)
- C3 (complement C3)
- CCN2 (cellular communication network factor 2)
- CCL2 (C-C motif chemokine ligand 2)

Gene set: hcg
